# GO0035767 endothelial cell chemotaxis

Organism: Rattus norvegicus
Source: miEAA, miRWalk GO mature

microRNAs (1):
rno-miR-290
